Relations of Homo sapiens C4B in MSigDB transcription factor motif sets, through Pathway Commons

C4B has its expression controlled by HNF4A; MAZ; MYB; NF1.